Organism: Xenopus laevis
Source: Alliance of Genome Resources disease annotations
Evidence codes: IEA electronic annotation

Associated genes (5):
- brat1.L (BRCA1-associated ATM activator 1 L homeolog): implicated via orthology, IEA based on BRAT1 (Hsa)
- prrt2.L (proline-rich transmembrane protein 2 L homeolog): implicated via orthology, IEA based on PRRT2 (Hsa)
- cacna1d.S (calcium channel, voltage-dependent, L type, alpha 1D subunit S homeolog): implicated via orthology, IEA based on CACNA1D (Hsa)
- cacna1d.L (calcium channel, voltage-dependent, L type, alpha 1D subunit L homeolog): implicated via orthology, IEA based on CACNA1D (Hsa)
- prrt2.S (proline-rich transmembrane protein 2 S homeolog): implicated via orthology, IEA based on PRRT2 (Hsa)

Further genes annotated to more specific terms (29):
adk.S, ap1s2.L, ap1s2.S, arx.L, arx.S, grin2b.L, kcnj10.L, kcnj10.S, med17.L, msx2.L, msx2.S, phgdh.L, phgdh.S, piga.L, pign.S, pigq.L, pigq.S, pigt.L, pnkp.S, psat1.L, psat1.S, rbmx.L, rbmx.S, rtn4ip1.L, slc6a1.S,
tbc1d24.2.L, tbc1d24.2.S, tbc1d24.L, tbce.L

Disease: visual epilepsy
Visual seizures mainly present as epileptic auras, but can be simple hallucinations related with an occipital origin, or complex hallucinations associated with more anterior regions of the brain. The appearance of lateralised visual phenomena suggests an origin located in the contralateral hemisphere.
Identifier: DOID:11832
Synonyms: childhood occipital visual epilepsy; COVE; Gastaut syndrome; idiopathic childhood occipital epilepsy, Gastaut type; late onset benign occipital epilepsy; Sensory Seizure
Parent terms: is a epilepsy; is a visual cortex disease; is a Neurologic Manifestations
Child terms with annotated genes: PHGDH deficiency (2); PSAT deficiency (2); hypoparathyroidism-retardation-dysmorphism syndrome (1); myoclonic-atonic epilepsy (4); EAST syndrome (2); syndromic X-linked intellectual disability 5 (2); craniosynostosis 2 (2); autosomal dominant intellectual developmental disorder 6 (1); microcephaly, seizures, and developmental delay (1); multiple congenital anomalies-hypotonia-seizures syndrome (5); X-linked mental retardation Gustavson type (2); hypermethioninemia due to adenosine kinase deficiency (1); infantile cerebral and cerebellar atrophy with postnatal progressive microcephaly (1); optic atrophy 10 (1); Partington syndrome (2)
